# chitin-based cuticle development (GO:0040003)

Organism: Drosophila melanogaster
Source: FlyEnrichr library GO Biological Process 2018
Set type: genes annotated to a Gene Ontology biological process

Genes (140):
pot, Cpr49Ac, Cpr65Eb, Ccp84Ac, Cpr23B, Cpr78Cb, Twdlalpha, Edg78E, Cpr67Fb, Lcp9, Ccp84Ag, Lcp65Ag3, Cpr65Ea, Lcp65Af, l(3)mbn, knk, Cpr47Eb, Cpr72Eb, gammaCOP, fray, Lcp4, Chs2, Cpr66D, Dhc64C, gny,
CG34461, Lcp65Aa, Lcp3, Cpr65Ax1, Cpr100A, Cpr66Cb, TwdlR, TwdlC, Cpr92F, Cpr67B, Cpr11A, Akt, Lam, TwdlJ, TwdlE, Lcp65Ae, Cht2, Cpr30B, Sar1, dib, Cpr76Bb, Lcp1, Cpr49Ad, Idgf1, Idgf4,
Cpr11B, Idgf5, wol, Ccp84Af, Cht5, Cpr72Ea, Cpr64Ad, TwdlG, Cpr62Bb, Cpr49Af, Idgf6, TwdlK, Cpr47Ea, Idgf3, TwdlQ, exp, Cpr64Ab, Cpr76Ba, Cpr62Bc, Cpr64Ac, Cpr49Ag, CG34462, EcR, Cpr35B, cora,
TwdlF, Cpr49Ab, Cpr78Ca, dsx-c73A, Lcp65Ag2, Cpr67Fa2, Sec24CD, TwdlD, Cpr92A, Lcp2, Cht7, Lcp65Ag1, Duox, CG13670, Lcp65Ad, Cpr76Bd, obst-A, Cpr76Bc, reb, CG15515, Cpr78E, Cpr47Ec, puc, Tb, resilin,
Cht9, Cpr56F, Cpr65Ec, Ccp84Ae, Sec23, TwdlB, ecd, Ccp84Ab, ttk, Cpr31A, CG15756, Cpr47Eg, TwdlH, Hakai, TwdlS, rtv, Cpr12A, Cpr78Cc, Ccp84Ad, Lcp65Ac, mgl, Cpr49Ae, Acp65Aa, dpy, kkv,
Cpr51A, Cpr64Aa, Cpr47Ef, Cpr47Ed, Cpr72Ec, Ccp84Aa, Cpr49Aa, Cpr65Ax2, Cpr30F, Edg84A, Cpr49Ah, sdt, Cpr47Ee, Twdlbeta, Cpr67Fa1
